# leucine zipper domain binding

Organism: Homo sapiens
Source: Harmonizome dataset GO Molecular Function Annotations 2023
Set type: molecular function
Association: gene-molecular function associations from curated gene annotations
Measurement: association by literature curation

Interacting selectively and non-covalently with a leucine zipper domain, a protein secondary structure exhibiting a periodic repetition of leucine residues at every seventh position over a distance covering eight helical turns. (Gene Ontology, GO_0043522)

Genes (9):
DAPK3, AATF, DDIT3, MRTFA, PMF1, ATF4, NRL, PAWR, CRX

Link: http://amigo.geneontology.org/amigo/term/GO:0043522
